Organism: Nakaseomyces glabratus CBS 138
Source: Candida Genome Database phenotype annotations

Genes whose perturbation gives this phenotype (3):
- KRE5 (Kre5p): repressible, haploid, classical genetics, under repressive conditions, decreased cell wall β-1,6-glucan content PMID:27548283
- AMT1: unspecified, haploid, classical genetics, decreased levels in response to induction with a variety of copper concentrations PMID:8370529
- ACE2 (DNA-binding transcription factor ACE2): null, haploid, classical genetics PMID:19941307

Further genes annotated to more specific terms (1):
ARO8

Phenotype: protein/peptide accumulation: decreased
Abundance of a specified peptide/protein; production to a certain level.
Child terms with annotated genes: protein/peptide accumulation: decreased (hydrogen peroxide) (1)
